Organism: Homo sapiens
Source: Harmonizome dataset GeneSigDB Published Gene Signatures
Set type: PubMedID
Association: gene-PubMedID associations by PubMedID of publication reporting gene signature
Measurement: association by data aggregation

Genes (28):
ANKRD12, ARID5A, C1orf56, C6orf89, CAMLG, CDC42SE2, CRIP2, DENND6A, ENTPD4, EVI2A, FYN, GSTK1, HSD17B4, JADE2, MAP4K1, MMP24, MT1X, PBX3, PCCA, SLC75A1, SMARCD3, SRA1, SSH2, TBXAS1, TES,
TMT1A, UQCRQ, VMP1

Set: 15377468-Table2
Study: PMID:15377468
Link: http://genesigdb.org/genesigdb/signaturedetail.jsp?signatureId=15377468-Table2
